Organism: Candida dubliniensis CD36
Source: Gene Ontology annotations
Aspect: biological process
Evidence codes: IEA electronic annotation

Genes annotated directly (1):
- CD36_00870 (uncharacterized protein): acts upstream of or within, IEA

GO term: endocytosis, site selection
The process of selecting and or marking the position where endocytosis will occur.
Identifier: GO:0120207
Parent terms: is a protein localization to cell periphery; part of endocytosis
